Organism: Homo sapiens
Source: Harmonizome dataset TargetScan Predicted Nonconserved microRNA Targets
Set type: microRNA
Association: target gene-microRNA associations predicted using nonconserved miRNA seed sequences
Measurement: association by computational motif search

Genes (495):
SST, STXBP1, AP3D1, LYPD1, WDR1, DNAJC15, THPO, SFXN3, TRAPPC14, CACNA2D4, IP6K2, PRKCQ, C8orf82, GSS, RING1, CDC42BPA, CARMIL1, GPR78, PNPO, BSG, TMEM79, SLC8A2, INHA, MACROH2A2, PLEC,
LY86, KPNB1, TMEM151A, JCAD, CEND1, PUDP, RLBP1, OSMR, AK5, CYP4F22, CCL17, TULP1, KIAA0753, PANX2, ABCC1, SOX3, FRMD8, UFC1, CDK5R2, ST14, PRRT1, FOXE3, KRT3, KIAA1549L, CCDC27,
RPS24, MAP3K11, ECEL1, SPATA31H1, RNASE13, ICA1, RIC8A, IL36RN, PGBDF, R3HCC1, TRPC7, HOXC11, RHOG, PIM3, EFNB1, WNT1, ZNF496, ADAMTS17, TMEM163, SMTN, OTX1, PCSK6, MGP, FAM199X, CLEC10A,
PLIN4, PEAK3, KCTD10, DGAT1, ABCD1, PARP10, ILF3, ATP6V0C, POM121L12, KNCN, MEN1, RBMXL1, TUSC1, TINAGL1, FAM43A, SLC7A1, KAT5, MYLK2, NECTIN2, SLC35C1, ARL17A, C17orf107, DTX3, LETM1, NSD1,
TRMU, MRPL12, TSPOAP1, KIFC2, SPOCK2, L1CAM, BCAT2, SLC52A3, VPS37B, BTBD2, TRIM25, BORCS8, YIF1B, GAL3ST1, TNFSF4, KRT2, ATP1A3, SYN2, CGGBP1, CX3CL1, SOX1, ACBD4, AMFR, CTNNA1, ZCCHC24,
GPX4, GPAT4, RASSF5, STMN3, CDIPT, RPL28, MMP15, RASD1, GADD45B, CACNG4, ARHGAP39, CALB2, ARRDC1-AS1, PTPRS, SEC16A, CLDN6, VSTM2L, ZBTB39, IGLON5, PRSS22, DDR1, HMGA1, DCAF15, RHOB, NRROS,
PPP6R2, GATC, DLG4, TNS2, SETD1B, SGSH, SLC10A7, COL5A1, MVB12A, MCF2L, PLVAP, C1QTNF3, MYH9, NKAIN4, RANBP3, ZNF579, SCRT1, MCF2L2, BANP, SLC32A1, UNK, ATXN2L, RUSC2, RHBDD2, LOC728392,
ADGRL1, INSR, TLX3, TMEM127, CD300LB, OTP, CYP2S1, GRM6, INSM1, NUB1, XYLB, NPB, ZNF324B, ASCL2, CYP26B1, CAMK2N2, ADAR, BICRA, HOXC6, ARHGAP44, RYR1, THSD4, SLC6A9, EXTL1, MGRN1,
MATN1, PPP1R9B, BAIAP2, CRTC1, SLC43A1, CAPN15, REXO1, PBX2, GPIHBP1, TMEM120B, H2BC21, PCYT2, ZFPM1, CPLX1, FOXP4, TRIOBP, ALPG, CAVIN1, EDC3, SHISA2, RNF5, HMX2, NPEPL1, CCDC33, AFF1,
ADRA2B, NFASC, IL2RB, CCDC174, DGKQ, ARHGEF17, LMNA, KMT2B, GOLGA2, ZNF250, EPOP, APLN, WDR5, HLF, ORAI2, IGF2, FGF19, NXN, MCAT, MAPK8IP3, IQSEC3, TMEM63A, SIRPA, ACTC1, LAMC3,
POU2F3, MPZ, PRICKLE4, HTT, POLR2J3, IDH3A, ARSD, ST3GAL2, GLI3, TMEM106B, SLC36A1, EIF5A, MEF2B, CXCL14, MRPL4, PAX2, SIK1, VEGFA, HIF3A, PPFIBP1, PTBP1, LIMS1, RNF141, NSD2, NUP188,
ERCC6L, AGAP2, NRSN2, SHANK3, FAM174B, MLF1, ACOX3, SYNGR2, SLC7A2, MTMR12, IMMP2L, MIDN, EFNA3, SLITRK1, SSBP3, LRCH2, GXYLT2, THNSL2, HPD, TCL1A, KRT27, GFOD2, TCHHL1, MYRF, BLTP3B,
RYR2, GPANK1, ELL, NRXN2, SACK1H, ABCC4, FMNL1, CCDC3, MTA1, ARPC1B, RAB39A, UPK3BL1, BTNL3, OR2B2, CCDC77, PTPRU, ARG1, ATE1, ARHGAP6, PEX6, RAD21, HES5, CTCFL, NTRK3, MTFR1,
CHGA, ZNF710, HOXD13, TMEM8B, SELENOW, POFUT2, SIRPD, ZFR2, EIF2S2, LPIN2, C11orf87, CFLAR, SH3BP1, DLGAP1, DPYSL4, TMEM139, PRKAA2, MYH7B, CMIP, RASSF2, PCDHGB7, PCDHGB1, PALM, PCDHGB2, NDRG1,
PCDHGA9, DPP3, FNDC9, STAC3, PCDHGA7, PCDHGA4, PCDHGA5, PCDHGA3, PCDHGA2, PCDHGA8, KRT6C, PCDHGA1, CCNG2, FAM43B, PCDHGC3, PCDHGC4, PCDHGC5, SLC4A2, PCDHGA10, PCDHGA6, PCDHGB6, ETV4, PCDHGA12, SPR, PCDHGA11,
PCDHGB3, KRTAP10-4, MYOZ1, MRM3, YEATS4, ETV6, POFUT1, PCDHGB4, GRIK3, EVI5L, PCDHGB5, CUTA, HCK, HCP5, TSTD2, PLCD1, ELOA, CCND2, CCND3, UMOD, DEPDC5, PRR15, FHIT, PLEKHF1, MPPED2,
KIR2DL2, LOC643802, TOLLIP, DHDDS, HDX, MAP1S, MAPK15, MLXIP, BEND7, NICN1, KCNC1, ARHGEF2, CAPN1, RAC1, KIR2DL1, FARSA, SEC61A2, BMERB1, CDC23, OPRM1, TMOD1, ZNF35, MDGA1, SUGP2, LRRN4CL,
GPR39, NPW, MMGT1, IL38, C2orf81, FCAMR, CD300LF, PLTP, DZIP1, ADH6, CAMSAP1, TSHR, ANKS4B, HS3ST1, H4C12, PDRG1, CNTNAP1, ZSWIM7, DCSTAMP, TAF6L, SHTN1, LINC02693, NOX5, DOCK8-AS1, GIGYF1,
SEC11A, TMEM92, ALOX15B, PCP2, B4GALT1, SPG7, ERCC1, GALNT18, TEC, ATP2B3, IGDCC3, SS18L1, MYO6, CALN1, FOXP3, LRTOMT, SCUBE3, CXCR2, PAX3, PPM1H, RASGRP4, GMEB2, ALOX15, ZNF580, SACK1A,
LRRC20, C11orf42, C6orf141, MARK3, CIDEB, CYB561, NAT16, NTRK2, UBL4A, PRRG2, MS4A14, MAP6, DTX1, HAPLN4, TPSG1, SEMA4G, HDAC7, SLC7A8, ZNF689, LGALS1

Gene set: hsa-miR-4697-5p
Link: http://www.targetscan.org/cgi-bin/targetscan/vert_70/targetscan.cgi?mirg=hsa-miR-4697-5p
